Organism: Homo sapiens
Source: Harmonizome dataset CCLE Cell Line Gene Mutation Profiles
Set type: cell line
Association: gene-cell line associations by mutation of gene in cell line
Measurement: gene mutation by hybrid capture sequencing

Genes (105):
AAK1, ABCA3, ABL1, ADAM17, ADAM28, ADAMTS18, ADGRG4, AIFM3, AKAP12, ALPK2, ATP8B1, AURKC, BCL2L1, CARD10, CDK11B, CEP43, CLTCL1, CNTN5, CSMD3, CTBP2, CUBN, DAPK1, DNAH8, EP300, EPHA6,
EPHB1, EPHB6, ETV1, FANCD2, FN1, GCNT2, GLYAT, GPHN, GRIA3, HGF, HNF1A, HSP90B1, ICAM1, IL1RN, ILK, ITGB1, ITPR2, KAT6B, KIAA1549, LRRC7, MAF, MAML3, MAP2K1, MAP2K4, MAP3K1,
MAP3K14, MAP3K19, MAPKAPK2, MASTL, MECOM, MSH2, MTCL1, MTOR, MYLK, NCAM1, NEK10, NEK3, NLRP10, NOTCH4, NPM1, NPR1, NPRL2, NR1H2, NR2F1, NRK, OXSR1, PAX3, PCDH15, PDE4DIP, PDK4,
PEAK1, PIK3C2A, PIK3CG, POU2AF1, POU5F1B, PPARGC1A, PRKDC, PRRX1, RASGRF1, RASGRF2, RECQL4, RIF1, ROBO2, SCD5, SMAD4, SMARCA4, SMURF2, SORL1, STK17B, TMEM74, TP53, TP63, TRIP11, TRPS1, TRRAP,
TTN, URB2, VEGFC, WNK1, WNK3

Set: SNU738
cell line derived from central_nervous_system (Cancer Cell Line Encyclopedia)
